SLC11A2 (Homo sapiens): relations recorded in curated interaction databases

SLC11A2 interacts with ATP2B4 (BioGRID) [PMID 33961781]; CANX (BioGRID) [PMID 35271311]; CDC42 (BioGRID) [PMID 31871319]; CYP20A1 (BioGRID) [PMID 33961781]; GPR89A (BioGRID) [PMID 33961781]; GPR89B (BioGRID) [PMID 33961781]; HACD2 (BioGRID) [PMID 33961781]; HRAS (BioGRID) [PMID 30639242]; LAMP2 (BioGRID) [PMID 34079125]; LAMP3 (BioGRID) [PMID 34079125]; LGALS3 (BioGRID) [PMID 33961781]; MT-CO2 (IntAct) [PMID 24448823]; MT-ND1 (BioGRID) [PMID 33961781]; NDFIP1 (IntAct/DIP/BioGRID) [PMID 18776082, 19706893]; NDFIP2 (BioGRID) [PMID 18776082]; NEDD4 (BioGRID) [PMID 19706893]; NEDD4L (IntAct/DIP) [PMID 19706893]; PMPCB (BioGRID) [PMID 35271311]; PRKN (BioGRID) [PMID 20089134]; PXMP2 (BioGRID) [PMID 33961781]; RAB9A (BioGRID) [PMID 34079125]; RAC1 (BioGRID) [PMID 31871319]; RAC2 (BioGRID) [PMID 31871319]; RAC3 (BioGRID) [PMID 31871319]; RER1 (BioGRID) [PMID 33961781].
SLC11A2 interacts with RHOA (BioGRID) [PMID 31871319]; RHOB (BioGRID) [PMID 31871319]; RHOC (BioGRID) [PMID 31871319]; RHOD (BioGRID) [PMID 31871319]; RHOF (BioGRID) [PMID 31871319]; RHOG (BioGRID) [PMID 31871319]; RHOJ (BioGRID) [PMID 31871319]; RPS27A (DIP) [PMID 19706893]; SLC25A17 (BioGRID) [PMID 33961781]; SPPL2B (BioGRID) [PMID 33961781]; TCTN3 (IntAct/BioGRID) [PMID 26638075]; TOMM6 (IntAct) [PMID 24448823]; TVP23C (BioGRID) [PMID 33961781]; UBA52 (DIP) [PMID 19706893]; UBB (DIP) [PMID 19706893]; UBC (IntAct/DIP) [PMID 19706893]; UQCRH (BioGRID) [PMID 33961781]; VPS35 (BioGRID) [PMID 24344282].
SLC11A2 is in a complex with NDFIP1 (CORUM) [PMID 19706893]; NEDD4L (CORUM) [PMID 19706893].